sphingosine-1-phosphate phosphatase activity
Arabidopsis thaliana, Gene Ontology annotations

Catalysis of the reaction: sphingosine 1-phosphate + H2O = sphingosine + phosphate.

Identifier: GO:0042392
Synonyms: sphingosine-1-phosphate phosphohydrolase activity; SPP phosphatase activity; SPPase activity
Parent terms: is a lipid phosphatase activity
Aspect: molecular function
Evidence codes: IBA biological aspect of ancestor

Genes annotated directly (2):
- LPPbeta (Phosphatidic acid phosphatase (PAP2) family protein): enables, IBA
- SPP1: enables, IBA
